REG1A (Homo sapiens): relations recorded in curated interaction databases

REG1A interacts with APP (BioGRID) [PMID 21832049]; COP1 (BioGRID) [PMID 23269672]; HNF4A (BIND) [PMID 14988562]; NAA20 (BioGRID) [PMID 33961781]; NAA25 (BioGRID) [PMID 33961781]; NEK4 (IntAct/BioGRID) [PMID 25798074]; REG1B (IntAct/BioGRID) [PMID 26186194, 28514442, 33961781]; REG3A (HPRD) [PMID 10662590].